PMC3145766-pone.0022856.s007.xlsx-Down-reg-overrep-bp-BINGO-Unnamed 117
Homo sapiens, Enrichr library Rummagene signatures

Study: PMC3145766
Set type: gene sets mined from supplementary tables of open-access papers
Resource: https://rummagene.com/

Labelled down (11):
COL3A1, DCBLD2, DUSP5, GLIPR1L1, GYPC, ITM2A, KCNK5, LHX2, NUP205, PCGF6, TYW3
